# DNA polymerase activity (GO:0034061)

Organism: Caenorhabditis elegans
Source: WormEnrichr library GO Molecular Function GeneRIF
Set type: genes linked to the term through PubMed papers that mention both

Genes (17):
daf-12, psr-1, cdk-8, skn-1, elt-2, lin-4, fkh-9, daf-16, mys-2, sumv-1, rft-1, rft-2, mab-3, rsr-2, dao-5, vit-2, snpc-4
